Compound: PHENFORMIN
Species: Homo sapiens
Database: Probes & Drugs

Targets (20):
- ADRA1A (adrenoceptor alpha 1A): biochemical pActivity 4.82
- ADRA2A (adrenoceptor alpha 2A): biochemical pActivity 5.17
- ADRA2B (adrenoceptor alpha 2B): biochemical pActivity 4.82
- CYP2D26: biochemical pActivity 4.34
- CYP2D6 (cytochrome P450 family 2 subfamily D member 6 (gene/pseudogene)): biochemical pActivity 5.0
- GRIN1 (glutamate ionotropic receptor NMDA type subunit 1): biochemical pActivity 5.63
- HIF1A (hypoxia inducible factor 1 subunit alpha): biochemical pActivity 5.1
- HTR2B (5-hydroxytryptamine receptor 2B): biochemical pActivity 5.05
- KCNJ8 (potassium inwardly rectifying channel subfamily J member 8): inhibitor
- LMNA (lamin A/C): biochemical pActivity 5.43
- MAPT (microtubule associated protein tau): biochemical pActivity 4.4
- PDE3A (phosphodiesterase 3A): biochemical pActivity 4.66
- PRKAA1 (protein kinase AMP-activated catalytic subunit alpha 1): activator
- PRKAB1 (protein kinase AMP-activated non-catalytic subunit beta 1): activator
- PRKAG1 (protein kinase AMP-activated non-catalytic subunit gamma 1): activator
- SLC22A1 (solute carrier family 22 member 1): cellular pActivity 5.0
- SLC22A2 (solute carrier family 22 member 2): cellular pActivity 4.19
- SLC6A2 (solute carrier family 6 member 2): biochemical pActivity 4.74
- SLC6A3 (solute carrier family 6 member 3): biochemical pActivity 4.6
- TSHR (thyroid stimulating hormone receptor): biochemical pActivity 5.0
